Gene set: delayed somite formation
Species: Mus musculus (genes given as human orthologs)
Database: Harmonizome dataset MPO Gene-Phenotype Associations
Description: late onset of the induction and/or differentiation of the somites (Mammalian Phenotype Ontology, MP_0003794)
Link: http://www.informatics.jax.org/searches/Phat.cgi?id=MP:0003794
Set type: phenotype
Association: gene-phenotype associations from phenotyping studies of knockout mice
Measurement: association by various assays depending on phenotype

Genes (11):
- LMO2 (LIM domain only 2)
- NOTCH1 (notch receptor 1)
- CYFIP1 (cytoplasmic FMR1 interacting protein 1)
- MYF5 (myogenic factor 5)
- KDM6A (lysine demethylase 6A)
- TACC3 (transforming acidic coiled-coil containing protein 3)
- MESP2 (mesoderm posterior bHLH transcription factor 2)
- TMED2 (transmembrane p24 trafficking protein 2)
- FOXF1 (forkhead box F1)
- ITGB1 (integrin subunit beta 1)
- DLL3 (delta like canonical Notch ligand 3)
